Organism: Homo sapiens
Source: Enrichr library CellMarker 2024
Set type: marker genes of a cell type
Resource: http://bio-bigdata.hrbmu.edu.cn/CellMarker/

Genes (21):
- CD163 (CD163 molecule)
- CD209 (CD209 molecule)
- CD33 (CD33 molecule)
- CD4 (CD4 molecule)
- CD68 (CD68 molecule)
- CD74 (CD74 molecule)
- CD86 (CD86 molecule)
- CDH5 (cadherin 5)
- CLEC5A (C-type lectin domain containing 5A)
- CSF1 (colony stimulating factor 1)
- CSF1R (colony stimulating factor 1 receptor)
- FCGR3A (Fc gamma receptor IIIa)
- HLA-DPA1 (major histocompatibility complex, class II, DP alpha 1)
- IL1B (interleukin 1 beta)
- ITGAM (integrin subunit alpha M)
- ITGAX (integrin subunit alpha X)
- LAPTM5 (lysosomal protein transmembrane 5)
- LYZ (lysozyme)
- MSR1 (macrophage scavenger receptor 1)
- PTPRC (protein tyrosine phosphatase receptor type C)
- VIM (vimentin)

Gene set: Macrophage Breast Human
